Organism: Homo sapiens
Source: Gene Ontology annotations
Aspect: biological process
Evidence codes: TAS traceable author statement

Genes annotated directly (1):
- LIG4 (DNA ligase 4): involved in, TAS

GO term: establishment of integrated proviral latency
A process by which the virus integrates into the host genome and establishes as a stable provirus or prophage.
Identifier: GO:0075713
Synonyms: prophage integration; provirus integration
Parent terms: is a establishment of viral latency
